ASGL(WBbt:0003892)
Caenorhabditis elegans, WormEnrichr library Anatomic Associations WormBase 2018

Set type: genes associated with an anatomical structure

Genes (55):
- kvs-1 (BTB domain-containing protein)
- clhm-1 (Calcium homeostasis modulator protein)
- plc-1 (1-phosphatidylinositol 4,5-bisphosphate phosphodiesterase epsilon-1;Phosphoinositide phospholipase C)
- npr-5 (G-protein coupled receptors family 1 profile domain-containing protein)
- cng-2 (Cyclic nucleotide-binding domain-containing protein)
- glb-5 (Globin domain-containing protein)
- ops-1 (G-protein coupled receptors family 1 profile domain-containing protein)
- tyra-2 (Tyramine receptor tyra-2)
- flp-21 (GLGPRPLRF-amide)
- dyf-3 (Clusterin-associated protein 1 homolog)
- gcy-21 (Receptor-type guanylate cyclase gcy-21)
- che-7 (Innexin)
- tbb-4 (Tubulin beta-4 chain)
- daf-25 (Dauer abnormal formation protein 25)
- osm-3 (Osmotic avoidance abnormal protein 3)
- npr-1 (Neuropeptide receptor npr-1)
- dyf-11 (TRAF3-interacting protein 1)
- olrn-1 (G_PROTEIN_RECEP_F1_2 domain-containing protein)
- mps-1 (MiRP K channel accessory Subunit)
- tax-2 (Cyclic nucleotide-binding domain-containing protein)
- odr-8 (Ufm1-specific protease)
- nphp-4 (uncharacterized protein)
- osm-9 (Ion transport domain-containing protein)
- nhr-83 (pseudo)
- dop-4 (Dopamine receptor 4)
- eat-4 (Major facilitator superfamily (MFS) profile domain-containing protein;putative vesicular glutamate transporter eat-4)
- dkf-2 (Serine/threonine-protein kinase dkf-2)
- cank-26 (Cilia- and flagella-associated protein 157)
- ins-1 (Insulin-like peptide INSL5)
- nphp-1 (Nephrocystin-1-like protein)
- unc-30 (Homeobox domain-containing protein;Homeobox protein unc-30)
- flp-6 (QQDSEVEREMM)
- K07C11.10 (BBSome-interacting protein 1)
- fut-1 (Alpha-(1,3)-fucosyltransferase fut-1)
- odr-4 (Odorant response abnormal protein 4)
- ugt-50 (Putative UDP-glucuronosyltransferase ugt-50;UDP-glucuronosyltransferase;glucuronosyltransferase)
- sod-5 (Superoxide dismutase)
- flp-13 (SPSAVPLIRF-amide)
- ets-5 (ETS domain-containing protein;ETS domain-containing transcription factor ets-5)
- npr-15 (Neuropeptide receptor 15)
- Y55D5A.1 (Mediator complex subunit 8)
- efn-2 (Ephrin RBD domain-containing protein)
- bra-1 (MYND-type domain-containing protein)
- pnc-1 (nicotinamidase)
- lin-11 (Protein lin-11)
- hlh-29 (BHLH domain-containing protein)
- ncr-1 (NPC intracellular cholesterol transporter 1 homolog 1)
- mapk-15 (Mitogen-activated protein kinase 15)
- ncs-1 (Neuronal calcium sensor 1)
- kin-29 (Serine/threonine-protein kinase kin-29)
- arrd-4 (Arrestin C-terminal-like domain-containing protein)
- gcy-15 (Receptor-type guanylate cyclase gcy-15)
- ida-1 (Receptor-type tyrosine-protein phosphatase-like ida-1)
- nhr-67 (Nuclear hormone receptor family member nhr-67)
- flp-22 (SPSAKWMRF-amide 3)
